Organism: Homo sapiens
Source: Enrichr library BioPlex 2017
Set type: proteins that physically interact with the named protein or belong to its complex
Resource: http://bioplex.hms.harvard.edu/

Genes (14):
- SEPTIN7 (septin 7)
- SEPTIN14 (septin 14)
- SEPTIN8 (septin 8)
- RTN4IP1 (reticulon 4 interacting protein 1)
- SEPTIN10 (septin 10)
- SEPTIN6 (septin 6)
- SEPTIN4 (septin 4)
- SEPTIN3 (septin 3)
- FHL2 (four and a half LIM domains 2)
- SEPTIN11 (septin 11)
- KLHL15 (kelch like family member 15)
- SEPTIN9 (septin 9)
- SEPTIN5 (septin 5)
- SEPTIN2 (septin 2)

Gene set: CDC42EP4
